Organism: Mus musculus
Source: MSigDB 2026.2.Mm, GO biological process

Members (29):
- Abhd5 (abhydrolase domain containing 5)
- Acsl5 (acyl-CoA synthetase long-chain family member 5)
- Apoa4 (apolipoprotein A-IV)
- Apoa5 (apolipoprotein A-V)
- Apoc2 (apolipoprotein C2)
- Apoc3 (apolipoprotein C-III)
- Apoh (apolipoprotein H)
- Cd36 (CD36 molecule)
- Cnep1r1 (CTD nuclear envelope phosphatase 1 regulatory subunit 1)
- Ctdnep1 (CTD nuclear envelope phosphatase 1)
- Daglb (diacylglycerol lipase, beta)
- Dgat1 (diacylglycerol O-acyltransferase 1)
- Dgat2 (diacylglycerol O-acyltransferase 2)
- Fgf21 (fibroblast growth factor 21)
- Gpam (glycerol-3-phosphate acyltransferase, mitochondrial)
- Gpld1 (glycosylphosphatidylinositol specific phospholipase D1)
- Kat5 (K(lysine) acetyltransferase 5)
- Ldlr (low density lipoprotein receptor)
- Mfsd2a (MFSD2 lysolipid transporter A, lysophospholipid)
- Nr1h2 (nuclear receptor subfamily 1, group H, member 2)
- Nr1h3 (nuclear receptor subfamily 1, group H, member 3)
- Plin5 (perilipin 5)
- Pnpla2 (patatin-like phospholipase domain containing 2)
- Prkaca (protein kinase, cAMP dependent, catalytic, alpha)
- Rgn (regucalcin)
- Scarb1 (scavenger receptor class B, member 1)
- Slc27a1 (solute carrier family 27 (fatty acid transporter), member 1)
- Srebf1 (sterol regulatory element binding transcription factor 1)
- Tcf7l2 (transcription factor 7 like 2, T cell specific, HMG box)

Set: GOBP_POSITIVE_REGULATION_OF_TRIGLYCERIDE_METABOLIC_PROCESS
positive regulation of triglyceride metabolic process
Exact source: GO:0090208
